Organism: Danio rerio
Source: Gene Ontology annotations
Aspect: molecular function
Further genes annotated only to more specific terms: 378
Evidence codes: IBA biological aspect of ancestor; IDA direct assay; IEA electronic annotation; ISS sequence or structural similarity

Genes annotated directly (8):
- lamtor4: contributes to, ISS
- stra6 (signaling receptor and transporter of retinol STRA6): enables, IDA PMID:27563101; IBA
- lamtor2: contributes to, ISS | enables, IEA
- lamtor3: contributes to, ISS; IBA
- dzip1 (DAZ interacting zinc finger protein 1): enables, ISS
- rab11fip3 (RAB11 family interacting protein 3 (class II)): enables, ISS
- ecpas: enables, IEA; IBA
- lamtor1: contributes to, IBA

Genes annotated directly: enables, IBA (58):
- anapc1 (anaphase promoting complex subunit 1)
- axin1 (axin 1)
- axin2 (axin 2 (conductin, axil))
- bloc1s6 (biogenesis of lysosomal organelles complex 1 subunit 6)
- cav1 (caveolin 1)
- cdk5rap2 (CDK5 regulatory subunit associated protein 2)
- cep63 (centrosomal protein 63)
- cnot1 (CCR4-NOT transcription complex, subunit 1)
- crispld1b (cysteine rich secretory protein LCCL domain containing 1b)
- crispld2 (cysteine rich secretory protein LCCL domain containing 2)
- dlgap1a (DLG associated protein 1a)
- dlgap1b (DLG associated protein 1b)
- dmd (dystrophin)
- draxina (dorsal inhibitory axon guidance protein a)
- draxinb (dorsal inhibitory axon guidance protein b)
- dtnba (dystrobrevin, beta a)
- dtnbb (dystrobrevin, beta b)
- dytn (dystrotelin)
- ecsit (ECSIT signaling integrator)
- fis1 (fission, mitochondrial 1)
- glipr1a (GLI pathogenesis related 1a)
- glipr1b (GLI pathogenesis related 1b)
- glipr2 (GLI pathogenesis related 2)
- ifi27.2 (interferon alpha inducible protein 27.2)
- ifi27.3 (interferon alpha inducible protein 27.3)
- ifi27.4 (interferon alpha inducible protein 27.4)
- ifi27.6 (interferon alpha inducible protein 27.6)
- ifi27.7 (interferon alpha inducible protein 27.7)
- ifi27.8 (interferon alpha inducible protein 27.8)
- im:7150988 (im:7150988)
- mlpha (melanophilin a)
- mlphb (melanophilin b)
- myripa (myosin VIIA and Rab interacting protein a)
- myripb (myosin VIIA and Rab interacting protein b)
- pde4dip (phosphodiesterase 4D interacting protein)
- pi15a (peptidase inhibitor 15a)
- pi15b (peptidase inhibitor 15b)
- psmg1 (proteasome (prosome, macropain) assembly chaperone 1)
- psmg2 (proteasome (prosome, macropain) assembly chaperone 2)
- r3hdml (R3H domain containing-like)
- septin12 (septin 12)
- septin15 (septin 15)
- septin2 (septin 2)
- septin3 (septin 3)
- septin5b (septin 5b)
- septin6 (septin 6)
- septin8a (septin 8a)
- septin8b (septin 8b)
- septin9b (septin 9b)
- sgtb (small glutamine rich tetratricopeptide repeat co-chaperone beta)
- si:ch211-130m23.2 (si:ch211-130m23.2)
- si:ch211-282j17.13 (si:ch211-282j17.13)
- si:ch211-285c6.1 (si:ch211-285c6.1)
- si:ch73-170d6.2 (si:ch73-170d6.2)
- si:ch73-95l15.5 (si:ch73-95l15.5)
- si:dkey-172m14.1 (si:dkey-172m14.1)
- si:dkey-88n24.11 (si:dkey-88n24.11)
- zgc:63587 (zgc:63587)

Genes annotated directly: enables, IEA (9):
tbc1d31, mtmr3, rragcb, pcnt, mtmr4, nherf1b, akap9, tradd, rragd

GO term: molecular adaptor activity
The binding activity of a molecule that brings together two or more molecules through a selective, non-covalent, often stoichiometric interaction, permitting those molecules to function in a coordinated way.
Identifier: GO:0060090
Synonyms: binding, bridging
Parent terms: is a molecular_function
Child terms with annotated genes: triplet codon-amino acid adaptor activity (4); protein-macromolecule adaptor activity (372); DNA-DNA tethering activity (3); membrane-membrane adaptor activity (5)
